developmental and epileptic encephalopathy 109
Homo sapiens, Alliance of Genome Resources disease annotations

A developmental and epileptic encephalopathy characterized by onset of various types of seizures in the first months or years of life that has material basis in heterozygous mutation in the FZR1 gene on chromosome 19p13.

Identifier: DOID:0070378
Synonyms: DEE109; FZR1-RELATED CONDITION
Parent terms: is a autosomal dominant disease; is a developmental and epileptic encephalopathy
Evidence codes: IAGP association of genotype and phenotype; IEA electronic annotation

Associated genes (1):
- FZR1 (fizzy and cell division cycle 20 related 1): implicated via orthology, IEA based on fzr (Dme) | implicated, IAGP
